Experiment (factor, cell type, genome): TAL1 ERYTHROBLAST MM9
Species: Mus musculus (genes given as human orthologs)
Database: ChEA3, ENCODE ChIP-seq library
Content: genes bound by the factor in one ENCODE ChIP-seq experiment

Putative targets (723):
A3GALT2, AACS, ABCA3, ABCB4, ABCB6, ABCB9, ABCC5, ABCG4, ABHD15, ABHD16A, ABHD16B, ABHD2, ACHE, ACKR1, ACP1, ACP5, ACSS1, ACTRT3, ACYP1, ADAT3, ADCY6, ADD1, AGFG2, AHCTF1, AK8,
AKAP7, ALAS2, ALDH4A1, ALPK3, AMFR, ANKFY1, ANP32B, AP1M2, AP2A1, AP5S1, APEH, AQP3, AQP8, ARF5, ARHGDIG, ARHGEF12, ARHGEF15, ARHGEF25, ARHGEF40, ARL6IP1, ARL9, ARMC9, ART4, ARTN, ASAP1,
ASB1, ASB6, ASIC4, ATE1, ATG4B, ATG4D, ATMIN, ATP2B4, ATP5F1C, ATP6V0A1, ATP6V1E1, B3GNT3, B9D2, BACH1, BAG2, BAZ1A, BAZ2A, BCAS3, BLM, BLOC1S5, BLVRB, BOLA3, BPIFB2, BRAF, BRD7,
BSDC1, BSG, BTG2, BTNL10P, BTNL2, C8G, CABIN1, CABP2, CAMKV, CAMSAP2, CAMSAP3, CANX, CASP2, CAT, CATSPER2, CBFA2T3, CBLIF, CCDC107, CCDC171, CCDC24, CCDC63, CCDC90B, CCNA2, CCNE1, CCR1,
CCRL2, CD248, CD46, CDAN1, CDC42EP2, CDC42EP4, CDK14, CDK20, CDK5RAP3, CDR2, CDT1, CENPH, CEP350, CEP57, CEP70, CERCAM, CERS2, CHD9, CHIT1, CHP1, CHRAC1, CITED4, CKAP2L, CLCN6, CLDN15,
CLN8, CMAS, CMTR1, CNNM2, COG1, COMT, COMTD1, CPOX, CPVL, CRACR2A, CRAT, CREG1, CRIP2, CRLF3, CS, CSK, CTBP1, CTCFL, CTSB, CTSE, CWC22, CXXC1, CYB5R3, DAAM1, DAGLB,
DCAF11, DCAF8, DDIT3, DDOST, DDX23, DDX31, DEDD2, DEGS1, DENND2C, DEPDC1B, DHDH, DNAAF10, DNAJA3, DNAJA4, DNAJB2, DNAJB3P, DNAJC19, DNM2, DNTTIP1, DOHH, DONSON, DRC10, DRC7, DSTN, DTYMK,
E2F1, E4F1, EAF1, EFHD2, EHBP1L1, EIF2AK1, EIF3B, EIF3I, EIF4G1, EIF5B, ELF1, EMC10, EMC9, EMILIN2, EML3, EP400, EPN1, EPOR, ERLN, ERMAP, ERMP1, ERO1A, EVI5, EXD1, F2,
FADD, FADS3, FAHD1, FAM169A, FAM53A, FAM76A, FAM76B, FAM78A, FAM89B, FBXO3, FBXW4, FBXW5, FBXW7, FCF1, FECH, FEN1, FERMT3, FGD4, FHDC1, FN3K, FRRS1, FUCA2, FXN, G3BP1, GADD45A,
GADD45G, GALNT1, GAREM2, GARIN5A, GCLM, GDE1, GFAP, GGA1, GID8, GINS4, GLO1, GLRX5, GNAS-AS1, GP9, GPR146, GPS2, GPX1, GRAP2, GRK5, GRK6, GRSF1, GRTP1, GSE1, GSK3A, GSTM5,
GTF2B, GTF3C4, GTPBP2, GUCD1, GYPA, GYPC, H1-1, H3C1, H4C14, H4C3, H4C4, HACE1, HAGH, HAVCR2, HEBP1, HECTD1, HECTD3, HEMGN, HERC1, HMBS, HMGB2, HNRNPH1, HOOK2, HPCA, HSD17B7,
HYAL2, IBA57, IBTK, ICAM4, ID3, IER5, IFI30, IFNA14, IFNGR2, IFRD2, IL1RAP, IL20, INAFM1, ING5, INSIG1, INTS1, INTS6L, IRAK2, ISCA1, ISCA2, ISG15, ISG20, ITGA2B, ITGA4, ITGB2,
IZUMO2, JAK2, JAML, JOSD1, JOSD2, KCNN4, KCTD14, KCTD7, KDM6A, KEL, KGD4, KIF23, KIN, KISS1R, KLF1, KLF10, KLF11, KLHL21, KLHL24, KLHL7, KRT2, KRTAP10-10, KRTAP5-4, LAPTM4A, LBR,
LGALS4, LIG1, LIPH, LMBR1, LMO2, LPAR2, LRPAP1, LRRC39, LRRC8A, LRRC8B, LSM7, LUZP1, LYL1, LYN, MAP1LC3B, MAP2K2, MAP2K4, MAPKAPK5, MARCHF6, MATK, MC1R, MCPH1, MCUB, MDC1, MED15,
MED17, MEPCE, METAP2, METTL6, MFSD2B, MGAT4B, MICALL2, MIMS2, MIR106B, MIR25, MIR486-1, MIR93, MKLN1, MOB2, MOSPD1, MPP2, MPPE1, MRAP, MRPL11, MRPL15, MRPS28, MST1, MTF1, MTFR1, MTHFR,
MVB12B, MYBL2, MYH10, MYLIP, MYMK, MYNN, N4BP2, NANOG, NANP, NCKIPSD, NCLN, NCOA4, NDST2, NDUFA13, NDUFS5, NEAT1, NFE2L2, NFXL1, NHLRC4, NINL, NISCH, NOC3L, NPC2, NPRL3, NRAP,
NSMAF, NTN3, NUCB1, NUDT19, NUP88, NUTF2, NXPE2, NXPE4, NXT1, OAF, OAS3, OCIAD1, ORAI3, ORC2, ORMDL3, OTUD5, PAK6, PANK4, PAQR6, PARL, PARP1, PARP16, PARVB, PCBP1, PCDHA6,
PCDHB18P, PCDHGB2, PDCD4, PDHB, PDIA2, PDIA3, PDK1, PELO, PFKL, PGLS, PGS1, PHETA2, PHYKPL, PIGL, PIGQ, PIRT, PITHD1, PITPNC1, PITRM1, PKD1L3, PKD2L2, PKHD1L1, PKLR, PLAGL2, PLEKHA4,
PLEKHA6, PLEKHJ1, PLEKHO2, PLEKHS1, PLN, PLPP5, PLVAP, PMF1, PNO1, PNPO, POFUT1, POLR3K, POU6F1, PPA1, PPAN, PPM1L, PPOX, PPP1R13B, PPP1R15A, PPP1R15B, PPP1R37, PPP2R1B, PPP2R5B, PPP3CB, PRCC,
PRDX2, PRDX3, PRDX6, PRKAB1, PROKR1, PSKH1, PSME3, PSMF1, PTDSS2, PTGER4, PTMA, PTPA, PUM1, PYCR2, R3HDM4, RAB30, RAB35, RAB3IL1, RAB4A, RAB5C, RABGAP1L, RABGEF1, RAC2, RAD23A, RBCK1,
RBM39, RCHY1, REEP6, RFX1, RGS20, RHAG, RHD, RMDN3, RMRP, RNASE6, RNASEH2A, RNASEL, RNF123, RNF139, RNF167, RNF40, RNPC3, ROGDI, ROM1, RPAIN, RPIA, RPL39, RPLP0, RPP25, RPS26,
RPUSD4, S1PR4, SACK1G, SAMD14, SAP130, SBNO2, SCAMP4, SCARB1, SCRT1, SDE2, SEC14L1, SEC61G, SENP2, SEPTIN1, SEPTIN8, SERINC3, SF3A2, SF3A3, SFTPB, SGF29, SH3TC2, SH3YL1, SHB, SIN3A, SIPA1,
SIRAL1, SIVA1, SLC16A10, SLC16A13, SLC1A5, SLC22A4, SLC24A1, SLC25A11, SLC25A21, SLC25A38, SLC25A51, SLC29A1, SLC2A4, SLC30A10, SLC30A9, SLC35B1, SLC35E2A, SLC38A5, SLC39A3, SLC40A1, SLC43A3, SLC45A1, SLC48A1, SLC4A1, SLC52A3,
SLC66A2, SLC6A9, SLC9A1, SLX4, SMAD3, SMAP1, SMAP2, SMG5, SMIM1, SMIM13, SMIM3, SMIM5, SMOX, SMPD1, SNCA, SNHG10, SNORA69, SNRNP40, SNRPD3, SNX22, SNX32, SOWAHA, SPHK1, SPIC, SPPL2B,
SPTA1, SPTB, SPTBN4, SPTY2D1, SRD5A3, SRRM1, SRSF5, SSX2IP, ST3GAL2, ST3GAL5, STOM, STX11, STX2, SUN5, SYNE3, TAB1, TAF1C, TAL1, TALDO1, TANGO2, TATDN2, TBC1D15, TBC1D24, TBL3, TBXAS1,
TCP11L2, TEAD3, TFR2, TFRC, THADA, THAP4, THAP6, THTPA, TIFA, TLCD4, TLCD5, TLK1, TLNRD1, TMC6, TMC8, TMCC2, TMED1, TMEM120B, TMEM135, TMEM14C, TMEM150A, TMEM179B, TMEM190, TMEM223, TMEM234,
TMEM258, TMEM270, TMEM62, TMEM86B, TMOD1, TMOD3, TMX1, TNFAIP2, TNFRSF14, TNFRSF21, TNNC1, TPCN1, TRAF5, TRAPPC9, TREML2, TRIM10, TRIM15, TRIM23, TRIM56, TRIM58, TRIM8, TRPM8, TSPAN32, TSPAN8, TSPO2,
TSSK6, TTC39A, TTLL12, TUBB3, TUBB4B, TXN2, TXNDC11, TXNRD2, UBA52, UBA7, UBC, UBE2F, UBE2L6, UBE2O, UBE2R2, UBLCP1, UBXN2B, UNC119, UPF1, UROD, USP14, USP15, USP18, USP33, UTP6,
VAMP2, VAMP8, VWA8, WBP4, WDR55, WDTC1, WFIKKN1, WIPF1, WIPI1, WNK4, WNT8A, WWP2, XRCC2, YBX3, YLPM1, YPEL4, ZBTB12, ZBTB46, ZC3H4, ZCCHC17, ZFPM1, ZFYVE27, ZRSR2P1
